Organism: Macaca mulatta
Source: Gene Ontology annotations
Aspect: biological process
Evidence codes: IEA electronic annotation

Genes annotated directly (1):
- SLC25A26 (solute carrier family 25 member 26): involved in, IEA

GO term: S-adenosyl-L-methionine transport
The directed movement of S-adenosylmethionine, S-(5'-adenosyl)-L-methionine, an important intermediate in one-carbon metabolism, into, out of or within a cell, or between cells, by means of some agent such as a transporter or pore.
Identifier: GO:0015805
Synonyms: S-adenosyl methionine transport; S-adenosylmethionine transport; SAM transport
Parent terms: is a sulfur compound transport
Child terms with annotated genes: S-adenosyl-L-methionine transmembrane transport (1)
